# infertility, male

Organism: Homo sapiens
Source: Harmonizome dataset GAD Gene-Disease Associations
Set type: disease
Association: gene-disease associations curated from genetic association studies
Measurement: genetic association by data aggregation from genome-wide association and other genetic association studies

Genes (50):
PRM2, PDE3A, TNP2, CCNA1, XPC, PRM3, POLG, FSHR, CRISP2, TNP1, CASP8, EPPIN, CFTR, CRACR2A, SPATA17, GSTP1, AR, TSPY1, ESR2, YBX2, SHBG, NOS3, IZUMO1, HFE, NR5A1,
AURKC, GSTT1, FASLG, TGFB1, MTHFR, SERPINA5, USP26, FSHB, TSSK4, ESR1, UBE2B, GSTM1, DAZL, NRIP1, COL1A1, IL6, FAS, MTRR, FKBPL, TNF, CYP19A1, USP9Y, GRAP, PRM1, CYP1A1
